Phenotype: protein transport: increased rate
Species: Saccharomyces cerevisiae S288C
Database: Saccharomyces Genome Database phenotype annotations
Description: Delivery of proteins to specific locations.

Genes whose perturbation gives this phenotype (1):
- INP53 (phosphatidylinositol-3-/phosphoinositide 5-phosphatase INP53): reduction of function, classical genetics, slow delivery rate from TGN to PVC is accelerated PMID:12686590; null, classical genetics, slow delivery rate from TGN to PVC is accelerated PMID:11598201; unspecified, classical genetics, slow delivery rate from TGN to PVC is accelerated PMID:11598201
